Organism: Xenopus laevis
Source: Gene Ontology annotations
Aspect: molecular function
Evidence codes: IEA electronic annotation

Genes annotated directly (2):
- aadat.L (aminoadipate aminotransferase L homeolog): enables, IEA
- aadat.S (aminoadipate aminotransferase S homeolog): enables, IEA

GO term: L-methionine:glyoxylate transaminase activity
Catalysis of the reaction: glyoxylate + L-methionine = 4-methylsulfanyl-2-oxobutanoate + glycine.
Identifier: GO:0050094
Synonyms: methionine-glyoxylate transaminase activity
Parent terms: is a L-methionine:oxo-acid transaminase activity
